hsa-miR-181d
Homo sapiens, Harmonizome dataset TargetScan Predicted Conserved microRNA Targets

Link: http://www.targetscan.org/cgi-bin/targetscan/vert_70/targetscan.cgi?mirg=hsa-miR-181d
Set type: microRNA
Association: target gene-microRNA associations predicted using conserved miRNA seed sequences
Measurement: association by computational motif search

Genes (1180):
CHMP1B, TMEM165, SLC25A37, BLOC1S6, ITSN1, RPS6KB1, HOXD1, FHDC1, APOO, NEK7, CDON, IPO8, AFG3L2, FLT1, TXNDC15, PALS1, ETV6, ZFP82, HSP90B1, MUC22, NUDT12, YLPM1, YTHDC2, ATM, E2F5,
C2orf69, PROX1, RALGAPB, TNFRSF11B, RLF, NKAIN2, MARK1, HMBS, NR6A1, ADARB1, VHL, CBX4, DNAJC13, KLHL2, PRDM4, ZFP62, OTOGL, PPIP5K2, MED8, ST8SIA4, ZNF568, ZFP36L1, LMBRD2, ZNF699, POLQ,
BHLHE40, GPR137C, SPRY4, CPNE2, LYRM1, SRSF7, KLF15, SLC4A10, HCN1, ZNF571, NLN, SYNPR, OTUD4, TBC1D24, ZNF527, IPMK, TMEM131, ZNF781, CNKSR3, TNF, HEMGN, BAG4, AP1S3, NPEPPS, KLHL29,
GAD2, DNAJA4, MYO1E, ZFP36L2, PARM1, ADAMTSL1, PRTG, OSBPL3, TMF1, SIK3, LRBA, SIN3B, PRKCD, IL2, PI4K2B, GSE1, C2CD5, PDCD6IP, SEMA4G, PHACTR4, NCOA2, TRAK1, CDYL, ZFP14, BRWD1,
ZNF136, LRRC32, KANK1, ACAP2, TRIM71, CLASP1, ZNF562, TXNDC12, RNF34, TBC1D4, ABI3BP, TNS1, KMT2A, CBLB, PNISR, PAX9, SERPINE1, PPARA, TOM1L1, RBBP7, TENT4B, INO80D, S1PR1, CLVS1, USP42,
CAMKK1, ADCY1, SLA, TRIM2, CBX7, SAMHD1, EXOSC3, CBFA2T3, CCNK, FAM3C, CCL8, ZNF800, EPC2, ZBTB43, PPFIA1, DHX57, LCLAT1, ADAMTS5, MIER3, ZNF780A, EIF4A2, ESM1, HOXC8, CAPRIN2, SH2B3,
METAP1, SLC2A3, LNPK, RAB27B, TADA2B, KIAA1549L, BRD1, BAIAP2, IGSF11, PUM1, PPP1R12B, SLC35E1, IGF2BP2, TMEM87B, MPP7, SEC24C, CPT1A, FGD4, LOX, FIGN, ANO1, HEY2, RNF144B, BEND3, SIPA1L2,
KATNBL1, PLCL2, PHLDA1, PITPNB, USP33, SLC7A6OS, TOGARAM1, EN2, BMP3, NOVA1, GCC2, MCC, TGFBRAP1, ARHGEF3, FNBP4, CAPRIN1, CCNT2, DDX3X, USP47, BTBD3, HOXA11, UNC5A, TRNP1, KCNA1, HOXA1,
MIDEAS, FHIP1B, PAWR, ACVR2B, RORA, TIMP3, SLC7A2, RAD21, CDC73, TNS3, SIRT1, TTC39B, JAZF1, BAZ2B, RNMT, MTMR10, GPSM1, EVI2A, EPB41L3, NPTXR, C3orf62, TCERG1, RNF125, PDXDC1, GRK2,
TBPL1, DCAF16, CTDSPL, ZNF563, NWD2, DERL1, LGALSL, RFTN2, UBP1, WDR82, RNF13, ING5, ADGRB3, PHTF2, MVB12B, TBC1D1, SSX2IP, BCL2L11, SCN9A, CYP26B1, MKRN1, HS3ST3A1, SLC19A2, GPD2, GRM5,
MAP2K1, LEMD3, TSC22D2, RSPO2, SLC26A4, ZIC2, CLMN, USP9Y, RBM26, SYNC, FBXO34, ZMYND11, LIN28A, CDH8, KCNH1, CDC14B, PBX3, ZFAND6, TRARG1, GPD1L, TGFBR1, SPECC1L, COL16A1, SLC16A6, OSBPL8,
G3BP2, MECP2, ZNF439, MED26, IL1A, SCD, TMEM64, PTPN9, RNF145, PPP2R3A, LMO3, GSKIP, MBLAC2, RLIG1, HECA, CD4, ENPP1, ZNF594, ZIC3, CNOT1, GATA6, MTF2, SUDS3, ITGA3, DDIT4,
LIF, TMEM94, ABTB2, SOWAHA, PPP1R3B, ADAMTS18, SMCO1, ANKRD44, RASSF1, LMO1, TCF7L2, PKP2, KALRN, SLC26A9, AKAP7, SOCS4, TNPO1, SRPK2, DIP2B, ADARB2, PDAP1, DORIP1, KLF6, WDR20, AFTPH,
UBE2B, ZNF345, STC2, PLEKHJ1, ZNF814, ATP11C, PKNOX2, CLIP1, TBL1XR1, CREBRF, ACSL1, FAM13B, LRRN1, ZDHHC3, HS6ST1, EED, PTGR2, DCLK1, GRB10, PLAU, SLITRK1, PIK3C2A, MB21D2, MTURN, CD69,
MFSD6, BIRC6, CCNG1, ATP2B1, SLC18B1, CDC42BPA, LPCAT1, ABI1, USF3, POM121, MAMDC2, KCNH8, BRAP, ZNF468, MADD, POM121C, C6orf62, DNAJC3, DEPTOR, PDPK1, MOSPD1, GOT2, PLEKHA3, UBE3C, AKIRIN1,
RAP1B, RECK, PDGFRA, ANKRD13C, ZNF654, CARD11, MAGOHB, LARP4, MBTPS2, GABRA1, AAK1, ELAVL4, CNTN4, NR1D2, PCSK1, NIPBL, GPBP1, MME, XIAP, PDE5A, XPO7, TUSC3, RPS6KA3, ARSJ, DOCK4,
PPP3R1, CEP135, TGIF2, IQCJ-SCHIP1, SCHIP1, CSNK1G1, YWHAG, ANKRD33B, ARNT2, APBA1, DNAJC21, CCNJ, SLC66A2, DPYSL2, GID4, IRS2, ACVR1C, CDKL2, CALM1, PAM, RABGEF1, KRAS, HMGB2, GREM1, CNTNAP2,
ZNF780B, TBC1D9, PHACTR2, KCNA4, CRISPLD1, FBXO41, INO80, JCAD, PTBP2, PBX1, SPP1, E2F7, CUL5, DMXL2, SLC12A5, FHIP1A, TMEM196, DPY19L2, ADAM11, DOCK7, ZC3H6, CTTNBP2NL, SMAD7, VAX1, MBOAT2,
WDFY3, SUSD6, GLIS3, HAUS3, PGAP1, RASSF10, KPNB1, PCDHB6, ARHGEF7, RYR3, ARL5A, ZNF280D, LRP12, SLF2, HCN2, SEMA3B, MIGA2, TOR1AIP2, ZNF449, KCNQ5, ENTPD6, RBM25, NIPAL4, NAALADL2, NFATC2IP,
NEURL1B, DAZAP2, GALNT16, TXK, ATP1B1, ATXN7, MYBL1, SRSF5, RAB11A, ZSWIM1, PRKCE, RNF182, CA5B, ZNF33B, CAMTA2, IPPK, INPP5E, SECISBP2, RAB3IP, SFMBT1, PLEK, MTMR9, CCDC92, FOXK1, CARM1,
SLC25A4, PRRC2C, C1GALT1, SLC7A11, CBLL1, ZNF83, MAPK1, TMEM132D, RALA, MEST, ATP2A2, RASSF8, STC1, LCORL, EIF2AK1, CALCR, ATP2B3, MEGF10, BCLAF1, NOTCH2, EPHA5, FAM135A, CDH13, SPIRE1, PALM2AKAP2,
PAFAH1B1, UBR2, GRM1, WHAMM, RALGAPA2, DENND5B, AKAP6, CREBZF, SEMA3C, LIN28B, STK10, KCNMA1, ZNF704, EN1, MLF1, TNFAIP1, KREMEN1, PRKN, MKLN1, SFR1, KLHL42, CSNK1G3, SF1, NFAT5, DYRK2,
WNK1, LBR, CLCC1, PACS2, DCBLD2, CD163, GOLGA1, CDS2, CCN1, THBS4, PHOX2B, PABIR2, ARL1, TMEM178B, MAP3K10, B4GALT1, IQSEC2, SLC10A7, ETNK1, MEF2A, TOX, METAP2, COMMD6, DUSP5, ILF3,
RIN2, SLC38A2, HS6ST3, TUBB, TMEM132B, CHD9, HEPHL1, BACH2, WSB1, KMT2C, NCALD, GLS, SLC9A6, ATP2B2, CHIC1, MYCBP2, SFRP4, KIF3B, YTHDF2, PRIMA1, GALK2, HEXIM1, NOL8, RNF41, ADO,
TMEM9B, SETX, ANAPC16, TMEM47, AP1AR, TAF9B, UBN2, NUCKS1, TRAK2, PRKG1, PRDM1, FBXL17, AFAP1, DUSP10, TENT5C, ZNF200, ECT2L, MINAR1, PAPOLG, KBTBD7, PIAS3, ZFP30, MNX1, GRM7, C6orf89,
ZBTB33, ZBTB34, GRIA2, ZCCHC3, CCP110, TNP1, FOXP1, ATMIN, RCOR1, CNR1, SEL1L, KLHL3, GNG2, TBCEL, TMX3, UBE2W, ATP8A1, SIX2, ERI1, MIP, MAPT, COPS2, NPTN, DEK, ACVR2A,
RORB, KPNA4, PEAK1, RP2, PJA2, SOX6, ANXA11, EPHA4, FBXO45, EMX2, MBOAT1, TRPM3, NSG1, HYOU1, MAP3K2, CAMSAP2, HSPA5, CD2AP, USP15, RBAK, CAMK2G, POC1B-GALNT4, BLTP3A, GALNT4, NAB1,
AHNAK, FAM171A1, CNOT2, EGR2, PIK3R3, LGI2, TMEM71, RUNX1, ADCY9, STIM2, TMCC1, DLG2, ACAN, DNAJB1, GRIK2, CREB1, NRXN1, YY1, PRICKLE2, EMSY, LRRC8D, DNAJC5, PTPRE, SEPTIN11, DIP2C,
GDI1, SHOC2, KLF3, SNN, GDPD1, FNDC3A, ATXN3, TMEM151B, QKI, TSGA10, RAD23B, ZZZ3, DDX3Y, THBS2, CALR, FOS, MTCL1, SLC6A2, TBL1X, NLK, GOLM2, LMTK2, CBFA2T2, SS18L1, GAS7,
MEX3B, XRN1, GPCPD1, CPEB4, ZNF655, FAM234B, CECR2, SPAG9, ATP8B1, WSB2, STAU1, ZDHHC7, MTMR12, VCAN, ITGA6, MAP1B, PCDHAC2, PCDHAC1, JARID2, PCDHA10, PCDHA11, PCDHA12, PCDHA13, GNAO1, PLPP3,
SEPTIN3, SOX5, PCDHA2, PCDHA3, PCDHA1, PCDHA6, PCDHA7, PCDHA4, PCDHA5, PCDHA8, PCDHA9, CDX2, ARID2, IMPG2, H3-3B, TRRAP, RAB3IL1, HOXB8, TTC39A, TANC2, PAK5, CUL3, SRGAP1, GRID1, APH1B,
UBE2J1, FKBP1A, KLHL5, TM9SF3, MTX3, CHD1, CYLD, ZNF664, RPS6KC1, BMPR2, APLP2, USP8, ZNF652, ZFHX4, PDE10A, KCNK10, EPS15, C8orf44-SGK3, PLAG1, SGK3, PTEN, PANK3, TEAD1, ANP32A, NMT2,
ZNF697, YWHAZ, SIX4, PODXL, JADE2, AGO4, PNRC2, YTHDC1, SRF, PKNOX1, ITGB8, LRRK2, TM9SF4, ADM, GLCCI1, MBNL1, ARF3, SEZ6L, ANKFY1, CNKSR2, RAI1, INPP5A, IGF2BP3, DLGAP2, SAMD4A,
ERF, OGT, AGFG1, SENP1, ELAVL2, BAZ2A, ACER3, LMX1A, CAMSAP1, ZKSCAN1, DMTN, TARDBP, ADAMTS19, NBEA, CUL4A, MBNL2, PLPPR4, PDIK1L, FBXO11, MAP1A, RAPGEF2, USP6NL, YWHAB, TRERF1, GAL3ST3,
CDC27, SLC25A25, ST8SIA3, TBC1D14, LHFPL3, NMT1, GNB4, SMCO4, ROBO2, AP1G1, DPP6, MOGS, TTBK1, NAP1L5, PEG3, ZFAND5, SHC3, TAB3, PHKA1, PICALM, MCUR1, KRABD4, CHMP3, BCL9, TAFA2,
MED12L, MYNN, MINK1, TGFBR2, RNF103-CHMP3, SACM1L, CDK8, SOCS3, SRGAP2, PPP6C, EGR1, PSAP, FUZ, ELN, TBC1D2B, DDX5, MAP3K3, USP13, RNF43, WSCD2, GIGYF1, PPM1B, ATG7, LRRFIP1, RNF8,
MOSPD2, SOS1, RBM22, SAMTOR, SMAD2, AFF1, ERLIN2, GPR26, NR3C1, SAMD12, SLC35F1, ETS1, KCNJ10, NR4A3, CHD7, SGTB, EPB41, ZBTB4, L1CAM, EEIG1, MAB21L2, GRK3, SLIT1, MAP3K9, BMF,
POLA1, CCDC117, ATG2B, PAK4, SLC9A8, GCNT2, LRP4, UBL3, KIAA1549, MAEA, EPN2, GRIK3, ARRDC3, SELENOI, FRYL, ARHGEF37, NUS1, SLAIN2, TLL1, FAM222B, CPD, RNF2, PCGF2, ATP8B2, EML1,
LNX2, ADAMTS1, RASL10B, GAPVD1, PGRMC2, NRP1, RAN, CCDC184, CSRNP3, PROSER1, LIMS1, IPO5, TRPM7, NDRG2, NKX3-2, PPP2R5E, ARF6, LTN1, FMR1, ONECUT2, CCDC85A, BICDL1, RANBP3, SYT3, MCL1,
UNKL, ARL3, ZCCHC14, PDCD4, FAM120C, ZNF292, MMP14, NOL4, HS2ST1, CLUH, ATF7, RGMA, CEBPA, NUFIP2, EYA3, NMNAT2, CREBL2, MEGF9, ENAH, VGLL4, ENOX2, PAG1, AK3, LYPLA2, GFPT1,
PKDCC, EDAR, SEMA4C, VANGL1, FBXO33, BPTF, NAA15, KITLG, HLF, YTHDF3, OTULIN, MAPK1IP1L, PHF2, PAFAH1B2, STRN, CYRIA, YOD1, TAOK1, ESR1, RBM47, DIP2A, USP9X, ARFGEF3, FGFR3, TRANK1,
FAR1, MYH10, ASIC1, ELAPOR2, DCP2, SPTY2D1, CBX5, EPB41L4B, MARCKS, TLK2, CRIM1, ZNF236, ATXN1, WDR37, SASH1, UNC80, NSD2, HIC2, RMND5A, NFIB, MSL2, KPNA1, CTNND1, LUZP1, DCP1A,
ZNF618, DNAL1, TRIM3, FIGNL2, ZNF470, RAB8B, IGDCC3, LPP, MSI1, LCOR, NEO1, RIMKLB, HAND2, SLITRK4, QSER1, LAMC1, MYCBP, MBD2, HAPLN1, GLI2, PPP1CB, CCDC6, HECW2, CACNA2D2, CTIF,
SERTAD2, ANKRD50, KCMF1, MKNK2, SLC25A53, MAP4K4, FAM216B, GABRA4, NEXMIF, MOB3B, DGCR2, CCDC141, ZEB2, PI4K2A, SEMA4F, BCL2, RIMKLA, MTPN, SH3GLB1, TMEM135, HIPK2, FRS2, BCR, RPS6KA6, RRP15,
ZBTB21, LPCAT2, RAB3GAP2, MGA, THRB, ERG, KCNN3, OTUB2, DTNA, MID2, BNC2, PHIP, PGR, LIMCH1, RTKN2, RALBP1, SLC7A1, CELSR3, NUDT21, HYCC2, LRP6, LIN7C, ERMN, YIPF6, KCTD10,
PURB, SHE, ZNF280B, CXADR, PTBP3, LPGAT1, RASSF2, NR2C2, TGFBR3, RAB11FIP2, RASAL2, PAN3, TULP4, COL5A1, GATC, KIF1C, PPP1R2, MEX3A, PHLPP2, POU2F1, TUB, RLIM, SLC25A36, EGR3, TMED5,
TRDMT1, ANKRD12, NAA50, PHC3, RNF169, ATP11A, HTT, GXYLT1, SBNO1, SRCIN1, RUBCN, MFAP3L, PTGR3, ZBTB41, TNRC6B, PLCXD3, PIP4K2B, ANK1, SCAI, KDM5A, KIF1B, CNOT6L, CASP10, ZNF81, NEGR1,
ABL2, TMEM127, CPSF6, PRLR, MTF1
